Organism: Homo sapiens
Source: Enrichr library Rummagene signatures
Set type: gene sets mined from supplementary tables of open-access papers
Resource: https://rummagene.com/

Labelled up (140):
- LARP1 (La ribonucleoprotein 1, translational regulator)
- C8orf44-SGK3 (C8orf44-SGK3 readthrough)
- PEX14 (peroxisomal biogenesis factor 14)
- CELF4 (CUGBP Elav-like family member 4)
- HCN2 (hyperpolarization activated cyclic nucleotide gated potassium and sodium channel 2)
- CREB3L1 (cAMP responsive element binding protein 3 like 1)
- CLPP (caseinolytic mitochondrial matrix peptidase proteolytic subunit)
- CTSH (cathepsin H)
- ZNF385A (zinc finger protein 385A)
- HYAL2 (hyaluronidase 2)
- PHGDH (phosphoglycerate dehydrogenase)
- RPL11 (ribosomal protein L11)
- HAS3 (hyaluronan synthase 3)
- KCNMA1 (potassium calcium-activated channel subfamily M alpha 1)
- NFASC (neurofascin)
- CCNQ (cyclin Q)
- PSMB5 (proteasome 20S subunit beta 5)
- EGF (epidermal growth factor)
- DDX1 (DEAD-box helicase 1)
- EAPP (E2F associated phosphoprotein)
- CCBE1 (collagen and calcium binding EGF domains 1)
- DUSP26 (dual specificity phosphatase 26)
- SGK3 (serum/glucocorticoid regulated kinase family member 3)
- NUP93 (nucleoporin 93)
- POLR2E (RNA polymerase II, I and III subunit E)
- USP2 (ubiquitin specific peptidase 2)
- PIN1 (peptidylprolyl cis/trans isomerase, NIMA-interacting 1)
- RUNX1T1 (RUNX1 partner transcriptional co-repressor 1)
- PSMC2 (proteasome 26S subunit, ATPase 2)
- RGMA (repulsive guidance molecule BMP co-receptor a)
- SSBP3 (single stranded DNA binding protein 3)
- DAZAP2 (DAZ associated protein 2)
- HSPA9 (heat shock protein family A (Hsp70) member 9)
- JAM3 (junctional adhesion molecule 3)
- RPL26 (ribosomal protein L26)
- ZFR2 (zinc finger RNA binding protein 2)
- PHF1 (PHD finger protein 1)
- PHB2 (prohibitin 2)
- FZD8 (frizzled class receptor 8)
- SYT11 (synaptotagmin 11)
- MYT1 (myelin transcription factor 1)
- GDF15 (growth differentiation factor 15)
- RPL31 (ribosomal protein L31)
- PAPPA (pappalysin 1)
- EXOSC7 (exosome component 7)
- SF3B4 (splicing factor 3b subunit 4)
- RPS6KA5 (ribosomal protein S6 kinase A5)
- HEY1 (hes related family bHLH transcription factor with YRPW motif 1)
- CIB1 (calcium and integrin binding 1)
- CAV1 (caveolin 1)
- SLC2A14 (solute carrier family 2 member 14)
- RORB (RAR related orphan receptor B)
- TSPYL2 (TSPY like 2)
- DBP (D-box binding PAR bZIP transcription factor)
- TCF24 (transcription factor 24)
- PSMD4 (proteasome 26S subunit ubiquitin receptor, non-ATPase 4)
- NXPH3 (neurexophilin 3)
- RAB26 (RAB26, member RAS oncogene family)
- FBLN7 (fibulin 7)
- SNAI2 (snail family transcriptional repressor 2)
- VARS1 (valyl-tRNA synthetase 1)
- URM1 (ubiquitin related modifier 1)
- TRIM6 (tripartite motif containing 6)
- KIF1C (kinesin family member 1C)
- GEM (GTP binding protein overexpressed in skeletal muscle)
- POLR2I (RNA polymerase II subunit I)
- POMC (proopiomelanocortin)
- CREB3 (cAMP responsive element binding protein 3)
- PFN1 (profilin 1)
- SLC61A1 (solute carrier family 61 member 1)
- RHCG (Rh family C glycoprotein)
- DDX19B (DEAD-box helicase 19B)
- TMC4 (transmembrane channel like 4)
- SUSD4 (sushi domain containing 4)
- NME1-NME2 (NME1-NME2 readthrough)
- MAPK12 (mitogen-activated protein kinase 12)
- NME2P1 (NME2 pseudogene 1)
- LDB2 (LIM domain binding 2)
- TBL1X (transducin beta like 1 X-linked)
- TMEM130 (transmembrane protein 130)
- IRX2 (iroquois homeobox 2)
- SNTB1 (syntrophin beta 1)
- LTBP1 (latent transforming growth factor beta binding protein 1)
- PPP1CA (protein phosphatase 1 catalytic subunit alpha)
- HNF4G (hepatocyte nuclear factor 4 gamma)
- SLIT3 (slit guidance ligand 3)
- CITED4 (Cbp/p300 interacting transactivator with ED-rich tail 4)
- RPL4 (ribosomal protein L4)
- YBX1 (Y-box binding protein 1)
- MRPL14 (mitochondrial ribosomal protein L14)
- TAF9 (TATA-box binding protein associated factor 9)
- TRIM7 (tripartite motif containing 7)
- MAPRE3 (microtubule associated protein RP/EB family member 3)
- CBX2 (chromobox 2)
- MOB4 (MOB family member 4, phocein)
- VEGFB (vascular endothelial growth factor B)
- EYA2 (EYA transcriptional coactivator and phosphatase 2)
- PRKG1 (protein kinase cGMP-dependent 1)
- INS (insulin)
- HK2 (hexokinase 2)
- RPS21 (ribosomal protein S21)
- CPLX1 (complexin 1)
- ZFP36L2 (ZFP36 like 2 zinc finger CCCH-type)
- TEAD3 (TEA domain transcription factor 3)
- ELOB (elongin B)
- SERPINE2 (serpin family E member 2)
- SLC7A7 (solute carrier family 7 member 7)
- TCEAL1 (transcription elongation factor A like 1)
- PPP4C (protein phosphatase 4 catalytic subunit)
- DDX54 (DEAD-box helicase 54)
- COL1A1 (collagen type I alpha 1 chain)
- SERINC1 (serine incorporator 1)
- TIMM13 (translocase of inner mitochondrial membrane 13)
- TMSB4X (thymosin beta 4 X-linked)
- TBL1Y (transducin beta like 1 Y-linked)
- F2R (coagulation factor II thrombin receptor)
- PRDM1 (PR/SET domain 1)
- GMNN (geminin DNA replication inhibitor)
- TCF7 (transcription factor 7)
- HGF (hepatocyte growth factor)
- TNFSF13 (TNF superfamily member 13)
- RPL26L1 (ribosomal protein L26 like 1)
- TSHZ1 (teashirt zinc finger homeobox 1)
- SLC2A3 (solute carrier family 2 member 3)
- NANOS1 (nanos C2HC-type zinc finger 1)
- PSME1 (proteasome activator subunit 1)
- SLIRP (SRA stem-loop interacting RNA binding protein)
- VWC2L (von Willebrand factor C domain containing 2 like)
- NR0B1 (nuclear receptor subfamily 0 group B member 1)
- NCK2 (NCK adaptor protein 2)
- DLL4 (delta like canonical Notch ligand 4)
- HAX1 (HCLS1 associated protein X-1)
- NKX2-2 (NK2 homeobox 2)
- FOXP2 (forkhead box P2)
- NDUFB11 (NADH:ubiquinone oxidoreductase subunit B11)
- POU2F3 (POU class 2 homeobox 3)
- RHOD (ras homolog family member D)
- EZH2 (enhancer of zeste 2 polycomb repressive complex 2 subunit)
- RPS14 (ribosomal protein S14)
- NME2 (NME/NM23 nucleoside diphosphate kinase 2)

Gene set: PMC6547541-13059 2019 1713 MOESM2 ESM.xlsx-Betw UP-Unnamed 16
Study: PMC6547541
